# phosphatidylinositol-3-phosphate biosynthetic process

Organism: Sus scrofa
Source: Gene Ontology annotations
Aspect: biological process
Evidence codes: IBA biological aspect of ancestor; IEA electronic annotation

The chemical reactions and pathways resulting in the formation of phosphatidylinositol-3-phosphate, a phosphatidylinositol monophosphate carrying the phosphate group at the 3-position.

Genes annotated directly (2):
- UVRAG (UV radiation resistance associated): involved in, IBA; IEA
- PIK3C3 (phosphatidylinositol 3-kinase catalytic subunit type 3): involved in, IBA; IEA

Genes annotated directly: involved in, IEA (9):
ATM, INPP4A, PIK3C2G, BECN1, PIK3CA, ATG14, INPP4B, PIK3R4, FIG4

Genes annotated directly: involved in, IBA (5):
- PIK3C2A (phosphatidylinositol-4-phosphate 3-kinase catalytic subunit type 2 alpha)
- PIK3C2B (phosphatidylinositol-4-phosphate 3-kinase catalytic subunit type 2 beta)
- PIK3CB (phosphatidylinositol-4,5-bisphosphate 3-kinase catalytic subunit beta)
- PIK3CD (phosphatidylinositol-4,5-bisphosphate 3-kinase catalytic subunit delta)
- PIK3CG (phosphatidylinositol-4,5-bisphosphate 3-kinase catalytic subunit gamma)

Identifier: GO:0036092
Synonyms: phosphatidylinositol-3-phosphate anabolism; phosphatidylinositol-3-phosphate biosynthesis; phosphatidylinositol-3-phosphate formation; phosphatidylinositol-3-phosphate synthesis; PI(3)P biosynthesis; PtdIns3P biosynthesis
Parent terms: is a phosphatidylinositol phosphate biosynthetic process
